Organism: Drosophila melanogaster
Source: FlyBase gene groups

Translocase of outer mitochondrial membrane complex subunits (TOMM-C) (10):
- CG32267 (uncharacterized protein)
- CG34200 (uncharacterized protein)
- CG4520 (uncharacterized protein)
- mge (maggie)
- Tom20 (Translocase of outer membrane 20)
- Tom40 (Translocase of outer membrane 40)
- Tom7 (Translocase of outer membrane 7)
- Tom70 (Translocase of outer membrane 70)
- tomboy20 (tomboy20)
- tomboy40 (tomboy40)

Tim8-tim13 complexes (TIM813) (3):
- CG34132 (uncharacterized protein)
- Tim8 (Tim8)
- Tim13 (Tim13)

Tim23 translocase of inner mitochondrial membrane complex subunits (TIMM23) (18):
- blp (black pearl)
- CG11779 (uncharacterized protein)
- CG1409 (uncharacterized protein)
- CG1724 (uncharacterized protein)
- CG6878 (uncharacterized protein)
- CG7382 (uncharacterized protein)
- CG7394 (uncharacterized protein)
- Hsc70-5 (Heat shock protein 70 cognate 5)
- Roe1 (Roe1)
- Tim17a1 (Tim17a1)
- Tim17a2 (Tim17a2)
- Tim17b (Translocase of the inner mitochondrial membrane 17b)
- Tim17b1 (Tim17b1)
- Tim17b2 (Translocase inner membrane 17)
- Tim23 (Translocase of inner mitochondrial membrane 23)
- ttm2 (tiny tim 2)
- ttm3 (tiny tim 3)
- ttm50 (tiny tim 50)

Tim22 translocase of inner mitochondrial membrane complex (TIMM22) (6):
- CG14270 (uncharacterized protein)
- CG31229 (uncharacterized protein)
- Mulk (Multi-substrate lipid kinase)
- Tim10 (Translocase of inner membrane 10)
- Tim9a (Tim9a)
- Tim9b (Translocase of inner membrane 9b)

Sorting and assembly machinery complex subunits (SAM) (4):
CG5662, CG7639, CG8004, CG9393

Gene group: Mitochondrial protein transport system (MPT)
Identifier: FBgg0001904
Parent terms: subgroup of Protein translocases (PTMI)
Child terms with annotated genes: Translocase of outer mitochondrial membrane complex subunits (TOMM-C) (10); Tim8-tim13 complexes (TIM813) (3); Tim23 translocase of inner mitochondrial membrane complex subunits (TIMM23) (18); Tim22 translocase of inner mitochondrial membrane complex (TIMM22) (6); Sorting and assembly machinery complex subunits (SAM) (4)
